# TERB1 (telomere repeat binding bouquet formation protein 1)

Organism: Homo sapiens
Source: ChEA3, ARCHS4 co-expression library
Content: the 300 genes whose expression follows the factor's most closely across public RNA-seq samples

Co-expressed genes (300):
CA5A, ZBTB8B, NPFFR1, ZNF556, TSLIG3C, FAM221A, TCF23, ZNF793, ZBTB8A, MORN3, ZNF713, HCAR1, BCAS4, TRIM73, TLCD2, ZNF716, TMEM105, OR7D2, PKD1L2, TMEM266, AP4S1, C5AR2, CATSPERG, GTF2IRD2, NMNAT1,
ZNF383, IZUMO2, ZNF554, SLC35E3, DAPK2, TSPAN10, MCF2L2, ZNF665, SLC26A8, ZNF774, ZNF674, GEMIN6, ZNF506, ZNF891, PCDHB1, PDE4C, KIR3DX1, MRPS17P1, MOGAT3, MPV17L, ZNF70, ATP1A4, RHBG, INPP5B, TCEANC2,
RPS6KA5, ZNF850, PRR19, RBM22P2, SH2D3A, LRRC57, ZNF382, KCTD19, PSPN, SLC36A2, TRIM72, OLA1P3, ACBD7, PDCD6IPP2, SLC25A16, ADGRD2, CEACAM22P, ASPA, SPIRE2, CATIP, HERC2P8, FAM227A, KIF6, BCL2L15, PPP5D1P,
NUGGC, IHO1, LRRC36, HERC2P5, P2RX5-TAX1BP3, ZNF969P, CNR2, RPS6P20, F2RL3, ZNF8, CLN3, MTFMT, IGHD1-1, IGHD1-14, IGHD1-20, IGHD1-26, IGHD1-7, IGHD1OR15-1A, IGHD1OR15-1B, IGHD2-21, IGHD4-11, IGHD4-17, IGHD4-23, IGHD4-4, IGHD4OR15-4A,
IGHD4OR15-4B, IGHD5-12, IGHD5-18, IGHD5-24, IGHD5-5, IGHD5OR15-5A, IGHD5OR15-5B, IGHD6-13, IGHD6-19, IGHD6-25, IGHD6-6, IGHD7-27, IGHVIII-22-2, TRBD1, TRDD1, TRDD2, TRDD3, NMTRS-TGA3-1, XPNPEP3, TRIM60P10Y, GABPB2, ELOCP4, PCDHA4, AMD1P4, IGHD3OR15-3A,
IGHD3OR15-3B, TSPY21P, IDO2, ELOCP13, CYP27C1, KRTAP5-14P, PDZD7, DAND5, OPA3, MTND3P3, USHBP1, YWHAEP2, TSPY16P, ZNF26, TMEM213, CNKSR3, ZBTB25, IGHD2OR15-2A, IGHD2OR15-2B, ZNF320, CCNB3P1, CCDC122, SLC52A1, DMC1, HMGN2P46,
OLA1P2, ELOCP9, PTGES3L, RDH13, ZNF431, CYP3A43, PCDHGA6, FBXO48, FAM153CP, SLC25A45, CDY8P, MTND4P30, RILPL1, SLC9A4, ZBTB3, SPATA6L, U2AF2, WTIP, ZDHHC24, ZNF785, FOXL2NB, ZNF726, LYPD5, ELOCP33, CABP4,
ZNF843, GTF2IP7, RASGRP3, HYKK, PCDHA9, PGBD4, HINFP, MTND3P20, ZNF385C, SCLY, MANSC1, ZNF99, BNIP3P28, PXMP4, STMND1, SPACA6, TMEM192, EFCAB11, PLEKHD1, POLN, GPR82, ATXN7L3, PLA2G4C, ABHD1, LRTOMT,
LRRD1, ASB18, PDE11A, OPRD1, ANKS4B, ZNF829, BNIP3P37, BCL2L14, GALR1, RNFT2, STPG1, IGKV2D-36, CFAP74, ZNF396, FUT1, UBXN2A, ZNF490, GANAB, KCNG4, SEPTIN14, AGO3, CCDC27, CFAP92, ELOCP10, ELOCP34,
ZNF675, FAAP24, LRRC74B, MPLKIP, TMEM212, GLB1L3, WFDC1, ISY1-RAB43, MEIOC, PCDHGA8, SZRD1, UQCRHL, LHFPL5, MKRN9P, ZNF273, GSDMA, APH1A, TAF8, UPF1, ALG14, NCMAP, XKR9, OTUD6A, SPRYD4, METTL21A,
ADAM29, ZNF766, BLTP2, EYS, OPHN1, CHAF1B, TOGARAM2, CA5B, MS4A10, TMEM116, MARVELD3, NOS1, AAMDC, KCNJ5, LINC02210, EFCAB12, IFT22, FUT2, CRPPA, TPTE2P2, HNRNPA1P54, GSTT4, ABCA9, DISP2, CRIPTOP1,
COX18, PRXL2C, PHYHD1, PMCHL1, CYP4F8, MAS1, NICN1, HTN1, PKD2L2, GRAMD4P3, SLC27A5, CCDC158, ZNF527, LDHBP1, FBXW10, ZYG11A, CFAP221, DMAC2L, NFE2L1, TCAF2, HAP1, PAAF1, HELB, USP9YP24, ZNF321P
